TBATA (Homo sapiens): relations recorded in MSigDB transcription factor motif sets

TBATA has its expression controlled by LEF1; MIF; RFX1.